Protrusio acetabuli
Homo sapiens, DisGeNET, all sources

UMLS: C0409495
Class: Anatomical Abnormality

Score 0.1 to 0.3 (10):
FBN1, COL1A1, COL1A2, HSPG2, SMAD3, MMP2, SERPINF1, TGFBR2, CRTAP, FKBP10
